Phenotype: ovarian follicle stage III
Species: Danio rerio
Database: ZFIN single-gene phenotypes, by affected structure or process
Description: Stage III follicles (340-690 microns) contain a stage 3 oocyte.
Identifier: ZFA:0001266
Synonyms: ovarian follicle stage 3; ovarian follicles stage III
Parent terms: is a ovarian follicle
Child terms with annotated genes: oocyte stage III (14)
Aspect: zebrafish anatomy

Genes whose perturbation gives this phenotype (15):
- ahr2 (aryl hydrocarbon receptor 2): (increased amount) ahr2<osu1/osu1> (SPF 5-D) ZDB-PUB-180302-7
- inha (inhibin subunit alpha): (increased amount) inha<umo19/umo19> (AB) ZDB-PUB-201015-9
- wwtr1 (WW domain containing transcription regulator 1): (has extra parts of type micropylar cell) wwtr1<fu55/fu55> ZDB-PUB-181018-2; (lacks all parts of type micropylar cell) wwtr1<fu55/fu55> ZDB-PUB-181018-2
- gdf9 (growth differentiation factor 9): (absent) gdf9<umo18/umo18> ZDB-PUB-221216-26
- gsdf (gonadal somatic cell derived factor): (decreased amount) gsdf<b1279/b1279> (AB) ZDB-PUB-190811-4
- pgrmc1 (progesterone receptor membrane component 1): (decreased amount) pgrmc1<ecu4/ecu4> ZDB-PUB-181016-9
- pgrmc2 (progesterone receptor membrane component 2): (decreased amount) pgrmc2<ecu10/ecu10> ZDB-PUB-190714-8
- sox3 (SRY-box transcription factor 3): (decreased amount) sox3<whu102/whu102> ZDB-PUB-181228-6; (decreased amount) sox3<whu101/whu101> ZDB-PUB-181228-6
- lhcgr (luteinizing hormone/choriogonadotropin receptor): (decreased amount) lhcgr<zf593/zf593> ZDB-PUB-160624-9
- lhb (luteinizing hormone subunit beta): (decreased amount) lhb<zf592/zf592> ZDB-PUB-160624-9
- fshr (follicle stimulating hormone receptor): (absent) fshr<zf687/zf687> ZDB-PUB-151010-1
- gper1 (G protein-coupled estrogen receptor 1): (increased amount) gper1<ecu18/ecu18> (AB) ZDB-PUB-210402-2; (decreased amount) gper1<ecu18/ecu18> (AB) ZDB-PUB-210402-2
- fshb (follicle stimulating hormone subunit beta): (decreased amount) fshb<zf686/zf686> ZDB-PUB-151010-1
- buc (bucky ball): (has extra parts of type micropylar cell) buc<p106re/p106re> ZDB-PUB-181018-2
- amh (anti-Mullerian hormone): (decreased amount) amh<b1375/b1375> (AB) ZDB-PUB-190811-4; (decreased amount) amh<uc28/uc28> (AB) ZDB-PUB-190811-4

Further genes annotated to more specific terms (9):
- ddx5 (DEAD-box helicase 5)
- macf1a (microtubule actin crosslinking factor 1a)
- paqr7a (progestin and adipoQ receptor family member VII, a)
- dio2 (iodothyronine deiodinase 2)
- zfyve26 (zinc finger, FYVE domain containing 26)
- epg5 (ectopic P-granules 5 autophagy tethering factor)
- paqr5a (progestin and adipoQ receptor family member Va)
- foxp3a (forkhead box P3a)
- ar (androgen receptor)
